# Gordon syndrome

Organism: Homo sapiens
Source: Enrichr library Rare Diseases GeneRIF Gene Lists
Set type: genes associated with a disease
Resource: https://www.ncbi.nlm.nih.gov/gene/about-generif

Genes (117):
FLNA, SQSTM1, CFH, CXCL10, FH, ALK, NR3C2, KCNK1, ARMC5, MMP21, GRHL3, SCNN1A, APOE, EDN1, GNAI3, CA12, TBX1, KCNK2, RAB27A, SGK1, IL2RA, WNK4, SLC30A10, ARC, PLCB4,
FMR1, LHCGR, TGFB2, KAT6B, RO60, TRH, MED13L, CWC27, KCNJ1, GRN, IL15, TOR1A, CCL2, WNK3, KCNH2, FANCD2, IL7R, CLDN4, FANCG, EOMES, STK39, SOX9, EFTUD2, STUB1, UNC13D,
TNIP1, TLR1, IGKC, POLR3B, SCN5A, SON, SLC12A3, PPARA, GJC2, SFTPB, FAS, TAC1, IL18RAP, PIEZO2, CUL3, NACC1, GNRH1, PNPLA6, LMNA, IL1B, TBCE, FOXP3, ARF6, ESR1, WNK1,
SCNN1G, ASXL2, IL18R1, HPRT1, KCTD1, LEPR, MBL2, EDNRA, EBF3, KCNK6, MSH2, IRF6, KCNK5, IL6, CFTR, TGFBR2, IL1RN, SLC12A2, SYTL5, MECP2, PIEZO1, SFTPD, ACAN, OXSR1, MLH1,
IL15RA, SSB, SCNN1B, DHODH, PRKACA, KCNMA1, CHD7, RNF216, STEAP4, AKT1, IL10, ZSWIM6, KLHL2, C9orf72, KLHL3, FABP2, SMCHD1
